Phenotype: Morphea
Species: Homo sapiens
Database: Human Phenotype Ontology gene annotations
Description: Isolated patches of hardened skin (scleroderma).
Identifier: HP:0012344
Parent terms: is a Thickened skin

Genes with this phenotype in their diseases (1):
- STAT4 (signal transducer and activator of transcription 4): disabling pansclerotic morphea of childhood (OMIM:620443, 4/4)
